Organism: Mus musculus
Source: miEAA, miRPathDB GO Biological process mature

microRNAs (1):
- mmu-miR-1943-5p

microRNA set: regulation of TOR signaling
